N-phenyl-1H-pyrazole-3-carboxamide
Homo sapiens, Probes & Drugs

Targets (7):
- ALOX15 (arachidonate 15-lipoxygenase): cellular pActivity 7.33
- AMPC: biochemical pActivity 4.35
- CDK2 (cyclin dependent kinase 2): inhibitor; biochemical pActivity 4.01
- NPC1 (NPC intracellular cholesterol transporter 1): biochemical pActivity 5.45
- RAB9A (RAB9A, member RAS oncogene family): biochemical pActivity 5.6
- RORC (RAR related orphan receptor C): biochemical pActivity 4.45
- SMN1 (survival of motor neuron 1, telomeric): biochemical pActivity 4.9
